Organism: Homo sapiens
Source: Probes & Drugs

Targets (11):
- AMPC: biochemical pActivity 5.6
- FTL (ferritin light chain): biochemical pActivity 4.7
- LMNA (lamin A/C): biochemical pActivity 4.45
- NFKB1 (nuclear factor kappa B subunit 1): biochemical pActivity 5.62
- NFKB2 (nuclear factor kappa B subunit 2): biochemical pActivity 5.62
- NPC1 (NPC intracellular cholesterol transporter 1): biochemical pActivity 5.9
- NPSR1 (neuropeptide S receptor 1): biochemical pActivity 5.0
- RAB9A (RAB9A, member RAS oncogene family): biochemical pActivity 5.9
- RELA (RELA proto-oncogene, NF-kB subunit): biochemical pActivity 5.62
- RORC (RAR related orphan receptor C): biochemical pActivity 6.25
- SMN1 (survival of motor neuron 1, telomeric): biochemical pActivity 4.9

Compound: WAY-638833
